Compound: PICEATANNOL
Species: Homo sapiens
Database: DGIdb

Targets (21):
- ALOX15B (arachidonate 15-lipoxygenase type B): DTC
- ARSA (arylsulfatase A): DTC
- ATAD5 (ATPase family AAA domain containing 5): DTC
- CBX1 (chromobox 1): DTC
- CYP1A2 (cytochrome P450 family 1 subfamily A member 2): NCI
- DRD1 (dopamine receptor D1): DTC
- EHMT2 (euchromatic histone lysine methyltransferase 2): DTC
- FEN1 (flap structure-specific endonuclease 1): DTC
- GFER (growth factor, augmenter of liver regeneration): DTC
- KDM4A (lysine demethylase 4A): DTC
- MAPT (microtubule associated protein tau): DTC
- MPHOSPH8 (M-phase phosphoprotein 8): DTC
- PIK3CG (phosphatidylinositol-4,5-bisphosphate 3-kinase catalytic subunit gamma): NCI
- POLB (DNA polymerase beta): DTC
- POLH (DNA polymerase eta): DTC
- POLI (DNA polymerase iota): DTC
- POLK (DNA polymerase kappa): DTC
- RGS4 (regulator of G protein signaling 4): DTC
- SMN1 (survival of motor neuron 1, telomeric): DTC
- SMN2 (survival of motor neuron 2, centromeric): DTC
- THRB (thyroid hormone receptor beta): DTC
